H3K4me3 H1-hESC hg19
Homo sapiens, Enrichr library ENCODE Histone Modifications 2015

Set type: genes marked by a histone modification in a cell type, from ChIP-seq
Resource: http://genome.ucsc.edu/ENCODE/downloads.html

Genes (2000):
YWHAH-AS1, ADGRG6, CPNE2, ECT2L, ZNF547, TRPT1, SHPRH, FNDC11, KCMF1, MCRIP1, RSPRY1, PARK7, ZNF697, AK7, CEP162, SMIM26, NFKBIZ, TRIM25, WNK4, PIK3CA, ZNF706, NRROS, GLIPR2, DLGAP1-AS1, DAD1,
TUBA1C, RPSA, TM6SF1, SKA3, NPHP3, FHL3, KIFC3, LOC387723, SEPHS1, TOLLIP, PTER, IFFO2, MVD, SOS2, TRAPPC2L, DDX23, HSF1, LGALSL, DPY19L3, C1QTNF2, EDEM3, TMEM126B, INTS15, RNF25, TFB1M,
FLJ43390, TTC13, FAM156A, STK40, EMC7, DHCR7, IRAK4, SIRT5, TSNAX-DISC1, VMP1, UNC50, DPYD, TIMM21, ZSWIM2, LYSMD1, KPTN, PITX3, RIPPLY3, SERGEF, CTNNA2, ZNF451, RAB22A, OTUD6B, DAAM2, NPHS2,
ABHD5, TCEA3, NEBL, SLC6A4, CSPG4, SLC31A1, SCN9A, TIMMDC1, HCK, HVCN1, GPBAR1, ZNF875, GTPBP10, VSIR, VPS13B, SLC17A6, ZNF432, TXLNGY, UBL5, CNIH2, WASF1, SLC4A4, TTC3, C6orf52, FKRP,
TCF7, LOC400657, TSPAN2, CBX6, RCSD1, PDGFC, TTC29, CTXN2, EIF3J, PLLP, PALM2AKAP2, PDLIM4, RARS2, RBM18, NPHP3-ACAD11, TIGD5, RPL7L1, UBAP2L, TMTC2, HEYL, DSCAM, BPHL, ZFTA, KCNF1, RWDD4,
NME6, TRABD2A, GCOM1, SPMIP5, NMT1, LINC01530, HOXD13, MPI, CTNND2, CREB3, ZC3H13, FGF5, PNCK, LOC100505681, NUDT6, GOLT1A, SEL1L3, SAMD12, PNMA8B, SSH1, DEAF1, TMEM107, SMIM43, SSTR4, GBA1,
ZNF223, STRIP2, LOC100288069, IRX6, PEAK1, SH3KBP1, ABHD12B, PIK3R5, LOC648809, ATG9A, PIGA, MED8, ZNF10, CIAO1, ROPN1L, LOC100294362, ZNG1E, ZDHHC8, ZFP30, PLEKHJ1, LEPR, RETSAT, CLSTN1, CDH18, DCTD,
ENTPD2, SMAD3, GID8, MTF1, CDC14B, TRAPPC13, SLC5A6, ZNF460, CAND2, PACS2, LOC253039, RAB11FIP2, C12orf56, PIGF, MGAT1, PLCE1, NAA60, CHERP, TUBGCP6, MAP1LC3C, PRELID2, TIMM10, DDX6, ZNF440, RBM34,
HOXD1, MRNIP, CORO2B, SNAPC2, NECAB1, PPFIA3, PES1, TMEM183A, MRPL46, IDH3G, ERCC1, RASA4CP, BLVRA, MRPS11, LOC338758, KIF9, ELMOD3, CDH11, RPL26L1, TNFRSF11A, SHOC2, RAP1GDS1, ZNF696, LOC100130581, GSEC,
ZNF252P, GLIPR1L2, PISD, SLC38A4, BMP1, KCNS1, OTUD4, GPR137B, CALHM2, RPA1, TGM2, ZHX1-C8orf76, CDK19, HOMEZ, POMP, SLC7A7, FAM114A2, PSME1, PATL1, VPS37C, ZSCAN30, CCT7, FAM86C1P, PDE1C, LOC646851,
OVOL2, KDM1B, CEP104, RAET1G, LOC729852, MFNG, LOC642846, BMP8A, CEP44, RAPGEF3, RASSF5, TSR3, MAP3K14, BABAM2, THBS4, DNAJC28, SLC22A23, NCR3LG1, GATAD2A, PC, TMEM215, CARINH, CCL2, ATP1B1, MRPL14,
PCBD2, SAP30L, RAB4B-EGLN2, EHMT1, MCTP1, CHRNB2, LTBP3, FANCD2, SIRAL1, TMEM179B, IL10RA, HEXA-AS1, GLT8D1, CFAP161, PALB2, TMEM117, MCPH1, OXLD1, ILF2, DELE1, GAB1, CCDC83, PCBP1, PNISR, MRPS12,
TM9SF1, NUDT21, JOSD2, ZMYM5, HORMAD2, BCAM, CLVS2, MAGEL2, CFAP210, RPS6KB1, TMEM61, PSENEN, AMMECR1L, C11ORF48, GSTO2, INO80, GADL1, SNAI1, AREL1, GSK3A, ARL15, PNKD, SMG7-AS1, ARSA, ZNF774,
ZNF141, ZNF561, SKAP1, TMEM80, MBD5, AKIRIN2-AS1, GAS2L1, PHKA2, STPG2, CCNE1, LOC100128071, MFSD12, AKAP9, MIR3184, RGS7BP, IFT122, ULK1, SEC16A, RSU1, LSS, RAX, SLFN12L, CRYAA, LOC100507589, TLCD1,
H6PD, HSPB9, RALA, MAFG, PLPP4, PTGIS, ALG14, SPSB4, MOSPD2, TBC1D22A, RNLS, CLUL1, POM121, SF3B2, TRPA1, RAB27A, RIMKLA, ELP4, DPY19L2P4, NPHP3-AS1, SERHL2, TMEM43, MTRFR, PDE6D, WDR54,
HDAC11, CNP, HIGD2B, MIR219A2, PRSS35, LOC100127983, EFHC2, SNORD45A, TEC, SAMD5, SGF29, ZNF786, PGM5, SNED1, RAD1, UQCRC2, MATN3, TYK2, PRDM10-DT, DNAH12, EID3, TSNAX, TWNK, SF3A1, CCDC185,
ZNF41, BTD, MTERF4, SCARA3, ASPHD2, KLHDC3, CYP39A1, TATDN1, EMSY, PPP1R42, ANKRD27, BSN, NEURL2, SYNC, BMS1P4, GALNTL6, PEX16, MBOAT2, DFFB, MIR935, ZNF398, CDIN1, NHLRC1, DOCK3, TMEM150A,
ARAP2, ERICH3, SLC25A5-AS1, SHC3, RAMAC, ITGB1BP1, ELOB, PMEL, ZNF133, CFAP68, FBXL6, SPAG5, ZNF527, RER1, HS3ST3B1, DUSP18, CTNNBIP1, ARHGEF40, PDAP1, SOD3, GYS1, MIR4422, PRUNE2, WT1-AS, SCO1,
CNTNAP5, FER1L5, SLC44A3, TMEM128, WDR75, COXFA4L3, MIR4710, FXYD5, FCHSD1, LCA5, USF3, PLEKHO2, NDOR1, SMIM13, CCNP, MAP2K3, VRK3, CXCR4, CFAP74, HAUS2, KRABD3, TMEM250, KLHDC8B, JAK2, DIPK1A,
RFTN2, HMMR, CLMN, ZFYVE21, SLC25A25, MAB21L2, POP4, ARID4B, UBL4A, LRRFIP1, ATM, SBK2, TMEM53, ZNF7, TMPPE, CARD8-AS1, NALF1, CASTOR3P, LOC100287015, GNA14, RTBDN, PHAF1, VPS50, BBS9, CTU1,
TMEM50A, ACACA, ZNF252P-AS1, FDXR, PDCD10, RPUSD4, DPM1, SGMS1, VPS53, NTSR2, APCDD1L, ITPR1, ANKRD33, GTF2F1, EMC4, LRRFIP2, IL17RC, LOC643037, LOC100506368, THRB, ZNF566, RGPD8, COQ8B, PSMD13, RNGTT,
CREB3L4, CMC4, ACO1, ATG10, MIR9-2HG, SWT1, PLCXD1, DRAM2, ANKK1, TMEM151A, TIRAP, CMTM8, ALDH3A2, LOC400891, IGFBP6, HBP1, PCDHGB1, TEX26, LRRC57, NR1H2, ALX4, AMDHD2, LOC645166, PPP1R3D, VGLL2,
UPK3B, ECD, IDH3A, AUTS2, BDKRB2, WBP11, SDF2, TADA2A, DZANK1, FRMPD1, RBM10, ZSCAN12, BAIAP2, TRABD, ACVR2A, PTPN18, URB1, ZFP28, LOC202781, TBX3, LLGL1, COPS4, CTDP1, SNRNP200, NFAT5,
SIRT2, TBC1D9, ZDHHC5, CYTL1, MPV17, RNF135, AP3M2, PTCD3, C1orf174, PPDPF, NFATC2, PRIM2, KCNA5, DEF8, TIGD4, CAPZA1, CHCHD5, SNX15, TMEM87A, DAW1, TCP11L2, CEP83, POLR1A, LINC00862, NDUFA13,
NEFM, PPP2R3C, RBP4, PPARGC1A, DDX54, NPPC, WDPCP, TRIM46, MEAK7, RBFA, ATAD3A, OSBP2, HNRNPH2, CCNI2, AMZ2, SANBR, MPZL3, ABAT, ZNF628, STAT2, BTBD7, LYRM2, ERP29, C17orf58, FAM47E-STBD1,
ZMYND10, COL4A6, GTF2I, LOC389033, PTRH2, MIR1469, GABRG3, RAMP3, NEMP2, ZBTB42, MRPL50, SMIM15, PCDH17, SNRPD3, ADCY6, CMYA5, MACROD1, AFG2A, TTC23L, TEFM, LOC283481, ZNF833P, ZKSCAN2, ZNF106, TMED8,
SEC23A, SPATS1, ST7L, INPP4B, MCIDAS, ANKS3, IKZF5, DUS4L, ZNF76, C11orf91, HTRA3, KIF12, PEX13, ZDHHC1, VPS11, TICAM1, LOC441242, CENPH, HOXB13, SNTG2, LOC255512, ZNF677, DKK4, RECQL, LOC729911,
JMJD7-PLA2G4B, C3orf62, PHYHIPL, SUGP2, RFX4, SLC49A3, MIR636, CHAC1, DNAH6, POLDIP2, ULBP3, SLC24A3, INTS14, AP3S1, PLCD3, SLC38A6, SRSF11, STT3A, CEP78, ABHD11, COL7A1, LRRC40, TBC1D1, JAZF1-AS1, XPC,
FSD1, MOCS2, STXBP6, PRPF31, ZCCHC17, FAM161B, GBX1, C5orf22, NXT1, TPR, KDELR3, ZNF614, INSR, ICAM1, NRIP1, RAB24, APBA1, STK11IP, HSD17B11, SMAD7, LOC100128822, CFAP44, ZBTB8B, MTG2, FGD6,
TMEM183BP, MBD4, LOC285547, DNAJC3, GTF2H2C_2, SPATA33, PIMREG, RASSF8, ZNF214, CHFR, LINC01138, NIPA1, PCGF1, MTFR2, NPM2, MRPL47, RPF2, TROAP, SLC2A14, GCC2, RCE1, FBF1, GMDS, HMGN2, GNRHR2,
LRRC36, TAX1BP3, SLC26A11, GPR75-ASB3, RELA, IFIH1, SYNPO2, RAP1GAP, OFD1, MIR423, ADAMTS3, CDKN2AIP, TPRN, FRZB, KBTBD4, THAP10, STARD5, GRIN2D, TAF10, ERLIN1, DOLPP1, DAGLA, RHOH, PEX5L, ACP1,
CRYZ, ICA1L, ITGB3BP, UTP25, TUBB4B, PMPCA, TENT5A, PAX7, GPR75, ALDH1L1, RXFP3, LINC00092, CCDC136, NUDT2, SLFN5, PSMA7, NKRF, ENDOV, SLC2A4, NOP14-AS1, TFIP11, ZNF70, BLVRB, NAA50, CEP89,
FAHD2A, AIDA, ZNF613, GMPPB, LIMCH1, NFS1, ICE1, MFSD11, FARSB, RALBP1, CHRNB4, FIGN, NALCN, FRMPD4, EFHB, MRPL55, FBXO45, KCTD7, VAMP1, PPP4R1, MAP3K10, DNAH7, ZNF528, H2AC20, SGPP2,
ST13, ERC1, CCDC178, ZNF793, KCNJ8, RAD51AP2, USE1, ZBTB7A, AP2A1, TUBB2A, DHX35, KCTD19, SCAMP4, ZNF573, MAP3K13, LRRC71, PRH1-PRR4, RBSN, MSH3, BIRC3, NOL7, LYAR, VSTM2L, ELAPOR2, TRHDE,
NIP7, SLC39A9, RIC8B, ABCD2, CYP4V2, KIF17, AKIP1, BSX, RAB5C, MET, THOC7, SKP2, HELB, ANKIB1, SLC25A46, RSPO4, LAMTOR3, ARMC7, LOC100506844, SPA17, ZC3H3, SCRIB, FLYWCH2, PRICKLE1, COPB2,
TBL1Y, CDCA5, OPHN1, RASA1, SHC4, FABP5P3, PRXL2C, ZNF174, TGFBR1, SCN3B, ALKBH4, HSPA6, MIR425, COMMD3-BMI1, TAC3, H3C13, SCNM1, RUNDC3B, MYBL1, GNAQ, H2BC26, KMT2A, WDR97, PLEK2, CCDC122,
SLC35A4, SQSTM1, SP2, CYB561D2, ACBD4, SLC38A12, BOLA3-DT, ANKS1B, ANKRD37, ZBTB49, SLC22A15, POLR3K, SNORD50B, FAM111B, WDR3, NT5DC3, EFS, TMEM25, CBY1, HLF, SGSH, FAM111A, GINM1, ASXL3, GOLGA5,
ZNF702P, GNMT, ZNF592, ZNF324B, BICC1, RAPGEFL1, NMB, RUSC2, TADA2B, WDFY3, SLC9B1, LOC100506939, IFI27L2, TATDN3, PCYT1A, CALCOCO1, CENPP, ISM2, MAP2K7, COPB1, IFT22, CLPSL2, NICN1, NDUFB11, TAOK1,
USO1, SLC15A2, KCNT2, ACAD9, FOXJ1, COX4I1, DYNLT5, AKAP7, ZNF438, LOC100505715, CFAP144, APEX2, DHRS4L1, CNTNAP4, PALD1, CSTF1, MYL12A, NUDT22, KLHL35, GTF2H3, MESP2, IL27RA, DDX50, ATP5MK, ACTR3C,
CPED1, POLD2, PEG10, MT2A, NACC1, VCF2, CAMKMT, MIR155HG, MAGIX, NXF1, MANEAL, ATP5ME, ARHGAP45, CCDC124, ZNF112, ECE1, LINC00310, NICOL1, NTHL1, RASSF6, MIR933, PKHD1L1, PLOD3, CRYGD, SYTL2,
B3GNT1, TOP3A, SLFN13, FAM216A, MEGF9, BATF3, RBM24, COBLL1, SCGN, MYL6B, XKR7, KCNIP4, ADPRM, EIF3L, PSMA2, SMYD2, LOC154761, CES2, TNFSF13, P4HB, LIPG, CMPK2, FCSK, L2HGDH, LRGUK,
HCFC2, SLC25A53, NAALAD2, AHI1, USP3, RAB20, LINS1, CMC1, EIF2B4, PEX12, CALR3, SNX29, AHSA2P, RASA4, BROX, CCNA1, SGCE, BRIX1, ZNF467, GGH, SEPTIN6, C2orf72, NDRG1, SBF2, ARID4A,
TAF5L, ANAPC2, SLC71A2, DUSP14, ZNF260, TPCN1, CCDC107, KIAA1586, MRPL43, RTTN, AMN1, CDC26, AIMP2, MLLT3, VPS37A, NUF2, COL16A1, SNX17, MANF, SNX14, RAB33A, DEPDC5, SETD2, NNAT, AMZ2P1,
ZNF658, YIF1A, GRK5, CACTIN-AS1, DMAC2L, FLI1, ZFP91, ALKAL2, MMACHC, FADS3, PIP5K1B, DPH7, RWDD1, NDUFB9, PWP1, NIF3L1, MRPS23, CENPQ, EXOC3-AS1, ING3, WDR31, PIK3AP1, MCM8, LINC00921, ANXA4,
MRPL39, HGS, LOC100130987, AUP1, RAB9B, WNT6, TTC27, PIGK, ACOT8, GOLGA3, LOC389705, OLFML2B, TTC8, PIAS3, CUTC, AP1S3, PPP1R3G, DIPK1B, ZNF704, SLIT3, DIP2A, SMYD4, FAM222A, RND2, MAN1B1,
DCUN1D2, TP53INP2, ZNF717, LINC00954, MT1X, TMEM68, C18ORF21, ATG2B, MPHOSPH10, CIRSR, YRDC, CNOT7, LSM3, NAT14, FAM229B, XAB2, FBXO17, ERICH6, RNF207, ZZZ3, EXOSC2, RASSF3, NACAD, GDAP2, TSC2,
KLHL18, NSL1, ACADSB, PPP1R13B, ZNF433, MIPOL1, SLC18B1, NSD2, AHI1-DT, DSTN, BBS4, FMC1, R3HDM1, FAM149A, CENPK, SWI5, LRRC52, GIN1, ZBED11, JOSD1, NDUFAF5, LOC439994, STK10, MYO6, ANO9,
WNT9B, PTPDC1, RBM7, ZNF784, PEX11B, DCAF17, GAS7, FKTN, CNPY4, SLC41A1, DYDC1, TUT1, STARD8, SNORA71D, KIAA0930, DCTN5, OXSR1, LOC254128, ESRRA, RNF181, MCOLN3, TBX6, AFTPH, LNPEP, CDYL2,
KCNB2, CFAP46, C8orf48, FBXO11, CCS, PLEKHA2, SZT2, COMMD10, RPP40, ABCB8, PTGER3, STX4, PRKCD, CDK2, CELSR3, TUT4, IDUA, DCBLD1, C1QTNF6, RBBP5, CAMTA1, KATNB1, SELENOI, EPC2, KRT222,
RNF187, LY6E-DT, CTDNEP1, ANKDD1A, OSR2, RAD9A, SLC26A2, PLS1, EEF1AKMT2, CREG1, LRRC14, POLR1C, SLC38A10, FLCN, CHMP1A, ADAMTS16, AIFM3, ZCCHC14, LINC00526, SLC66A1LP, P4HA3, SLC6A8, USP18, DIDO1, ZNF470,
SREK1IP1, COL25A1, GKAP1, TMEM9B, GNPTG, SPIRE1, RRP7A, ENPP1, DDX5, CYP2J2, LOC100507086, GFUS, HOXD9, DRC1, ARHGAP10, METTL21A, APH1B, GUSBP5, H2BC18, INSYN2A, ST8SIA5, RELL1, LOC439990, ARL3, ENKD1,
HS1BP3, MIR4657, ERCC6, TRAF3IP2-AS1, GPR27, NSA2, MFSD1, ZDHHC3, HYDIN, ZNF367, ZNF300, SPAG16, MIR3652, CFAP251, COMMD3, CLDN11, SPTSSB, WASHC2A, SLC12A9, C21orf58, LSM1, B9D1, DUSP1, THAP8, TPGS1,
CHST13, THOC1, ANKRD16, ARL6IP6, CMSS1, ASIC4, AASDHPPT, ZNF582, NTSR1, AHCTF1, ANKRD36, MCRS1, LINC00336, RPL39L, ASPSCR1, KLC4, GLOD4, PRSS22, COA1, BCKDHA, UEVLD, MATN2, PAPSS1, PKP1, SHARPIN,
RCOR3, LOC645513, ZNF444, CABCOCO1, TEN1, ITGA9, TMEM230, SLC4A11, PCDHB1, PSD2, CLYBL, ZNF142, PEX11A, GOT1, ERCC2, DPY19L2, SETD4, GRK3, LOC100134713, CTDSP1, CHCHD6, DPH3, NEUROG1, SPG21, LOC100130855,
IDH3B, EMC8, HACL1, MYO5A, C19orf81, FAM78A, TIMM10B, USP4, NRGN, WDR73, IFNLR1, COPG1, ORAI3, SEPTIN3, ZBTB45, NDUFAF8, NAA40, GFOD2, CDK11B, SMIM20, LOC285074, RXRG, USP2, DOLK, UFM1,
OST4, TMEM208, GSTM4, ARSK, DLX2, NCBP1, WSCD2, SLC25A39, TTLL7, ARC, HPS4, SUSD1, ACP2, ABCB4, VIRMA, LCMT1, MNX1, ITFG1, SFT2D1, BSDC1, TMEM221, RASSF7, NKX2-8, CCDC170, LOC144486,
LOC84931, YBX2, CPSF7, AQP5, PTRH1, CYP7B1, GLRA3, CXCL1, IZUMO1, FAM131C, SPG7, SPATA7, NTRK3, FMO4, TERT, SLC25A19, ZNF804A, CDK11A, NGLY1, STK36, PHOSPHO2-KLHL23, SLC25A14, ZNF75A, CSAD, LOC100506994,
IL12A, TSPAN33, EXOC3, CAMK4, C2CD4C, MYCBP, PRSS12, GTF3C1, SNTA1, NQO1, AFG3L1P, NUDT18, PRR5, C1orf220, CUL9, ISG20, IGSF9, VAMP2, MIR3621, ZNF461, ACOT12, ICAM5, DENND3, STIP1, MYOF,
ZBED5, ANKRD31, PCYOX1, RICTOR, CIAO2B, RAB3IL1, C16orf86, MYH2, NECAB3, FOXO4, TRMT61A, GADD45G, SEC22C, MT1F, ACAN, LAMB2, PAK6-AS1, MTOR, NEK1, COL22A1, YIPF3, PRRG3, B4GALT6, CEP70, DYRK3,
MTCP1, PPP2R5B, THYN1, ADD1, CARMIL3, DLG5, UBXN2A, GTF2H2C, CD300LG, CLCF1, RARB, NKX3-2, CLDN19, CDC23, CHST6, TYW5, ANKRD12, SLC12A2, ZCCHC24, PHB1, PCDHB3, ARFIP2, B4GALNT3, LOC647979, ALKBH6,
STOML2, ZPBP, IFT172, NOSIP, SPINK2, LRRK1, PARP16, LOC729966, MIR210HG, CDC42BPB, PPP2R3B, ACHE, CFAP65, C1R, BPGM, ERICH6B, PARD6B, FBLN5, CNN3, CCDC60, LETM1, LLPH, SLC46A3, PPP2R5D, SLC30A6,
ATG12, AIG1, CLMP, MYRIP, JUNB, ADAM17, TMEM151B, ZNF132, ZNF783, RNF20, PTDSS1, LOC100129845, ZNF184, LPP, IQSEC1, CTF1, LOC200726, SRRD, AKAP11, ORMDL3, LYSMD3, C17orf107, TMEM203, LRWD1, CORO1B,
LOC400752, ZNF382, VAMP4, CIDEA, ZNF420, ADAMTSL3, MOAP1, PDE3A, MTFR1, RHCG, NEDD4, SNORA13, CETN3, ADISSP, CARD6, MAU2, LOC100268168, TST, WDR77, TOP2B, MYZAP, DDX42, ZNF785, TMEM267, ZNF286B,
DTYMK, OTOP2, TMEM229B, ZNF18, PTPN23, BLM, PHOSPHO2, NKX2-4, SYDE2, NUP188, HES2, CDC37L1, ATRNL1, ZNF585B, LOC339290, LOC100505622, GABPB1-IT1, SRM, MRPL2, EFCAB10, NPY5R, DHX57, PJA2, SUSD4, SNORA14B,
NCBP2, SNORD26, GALNT5, ALDH5A1, BHLHE23, MFAP3, PLAAT5, CIMIP2C, MIR4497, KLHL32, DEGS2, DYNLRB2, MIRLET7I, SH3PXD2A, RAP2A, RIDA, PEMT, LOC386758, PTPN5, DZIP3, PPP6R2, FUT9, ZNG1C, PPP4R3B, RNU11,
CRACR2A, PLA2G15, MISO1, EOMES, TMEM171, ARHGAP26, ARHGAP18, SLC26A6, SLC71A1, CCDC28A, TNFRSF18, MCFD2, GATA6, LOC730102, PPFIBP2, ZFYVE9, GRK6, LRP12, TTK, ZNF271P, SDHAP3, NBR1, H2AC14, DHRS12, DMRT1,
KAT2B, FPGT, RAMP1, COQ8A, SFXN4, DENND6B, KAT7, THAP2, TEDC2, GNS, PRR29, BLOC1S3, HDAC9, FBXO39, NUDT16L1, MLF1, KCTD21, NPC2, FAM120A2P, KIF16B, TMEM232, CCDC63, TP53TG1, LOC100507266, ERLEC1,
PER3, TMEM220, ZNF565, DAP, COG8, NEFH, ZNF846, LOC388630, EPG5, TEN1-CDK3, EFCAB7, MZT2B, DNAI2, SPAG9, ALG2, NOVA2, NEO1, LSM7, INKA1, ARVCF, JMJD7, RNASEH1, TAF6L, PMVK, DPY19L2P2,
HS6ST3, RNFT1, TMEM179, FAM91A1, HS2ST1, TFAP2E, ULBP2, LGR5, DNAJC13, ZNF488, IQCC, ABHD14B, SESN3, ERH, ZNF813, AKR7A2, GPR139, LGI2, ZFAND2B, MRM2, ALDOC, SLC7A4, FMNL1, SSNA1, SLC43A2,
SPPL2B, MACO1, GOLT1B, SUPT5H, UQCR10, CNTN2, MOGAT1, UQCR11, PROK2, USP51, LOC148189, ST3GAL3, NKX2-1, EFCAB13, ARFRP1, TMEM87B, CACNA1A, POLR2J, RBM23, CHCHD1, VPS26C, ZNF135, NADSYN1, GART, PPCS,
STAG3L4, PRRG4, PYCR1, MXD1, PLEKHM1P1, SACK1B, STEAP4, LOC153684, SELENBP1, SPSB3, SPTLC1, CCDC159, CRIP3, GSTM1, TMEM127, FBXW9, LOC728739, MTHFSD, TMED4, NPAS3, UBR4, MRPS16, WDR91, MT1M, ZNF577,
THAP4, LARP1, IFT52, ABCG2, ALKAL1, TOX4, WDR45, RNASET2, AP4B1, ABCC4, ATRIP, BMP2K, ROMO1, ANO5, PHF2, CPLANE1, TRAPPC2B, OSTM1, TCIRG1, ST3GAL4, TMEM147, PPP6R1, ENPP4, SLBP, DNAH10,
BRAP, LPCAT3, RPP25L, MFSD6, PELI3, ADAM28, DRAP1, OSTF1, PRPF4, AMIGO1, ATP1A1-AS1, TIMP1, PAH, CSGALNACT2, CISH, SPNS1, MRPL1, DIAPH3, HCG11, RBM42, NCCRP1, SLC52A1, FBXW2, RHOBTB1, MANEA,
PGCKA1, MCEE, ORMDL1, TRIAP1, EIF4ENIF1, DOCK7, TMEM126A, PACSIN1, ZFP91-CNTF, NDUFS3, DDX19A, TSPYL4, COX6A1, IAH1, THADA, NUCB2, RFWD3, RAET1K, HEATR5B, EPB41L4A, PDCL3, WDR55, TIGD7, SCAMP2, B9D2,
CTNS, UBAC2-AS1, CRYL1, TWSG1, GATC, TBC1D9B, ENO4, SMTN, HOOK3, PLEKHB1, DNAAF9, FHIP1A, CDKN2B, CCDC121, UFL1, NFYA, RNASEL, PORCN, FPGT-TNNI3K, ASCL1, ZBED3, TRMT1L, AP5Z1, ZBTB1, SSH2,
POMC, OXGR1, ARL16, SRRM3, SH2B1, PAPLN, GPR162, SLC60A1, CCNL2, PHOSPHO1, TECPR1, SYVN1, GLT8D2, FHIP1B, PCIF1, HTR6, ZNF491, SPRYD3, GFM2, SAP30, CLIP1, HSP90B1, MEF2B, OTULIN, FN3K,
KCNK6, AIFM1, MRE11, NOP16, RPIA, SYF2, ZSCAN22, CAMTA2, PSMC4, MCF2L2, SURF2, ZBTB20, NFATC3, AGTR1, CYB561A3, AQP3, ANKRD34C, HARS2, RFC2, CATSPERZ, ORC1, UBTD1, CKAP4, ORAI2, STX11,
RNF138P1, FN3KRP, SHKBP1, DNMT3A, C1orf87, HHIPL1, ZNF302, EPSTI1, RPS25, TRIM6-TRIM34, GDF7, SLC27A6, GLMN, SLC25A11, POLR1H, LLGL2, GUCY1A2, GRPEL1, NUDT1, PSMD5, FAM149B1, ARMC6, GRIN3B, BEND5, TMEM129,
MNS1, RAI2, TRAPPC10, PLA2R1, GARIN5A, DHX38, PRXL2B, RAPGEF6, CSTF2, RPS6KA5, MIGA2, LRFN3, SNRPF, NUMA1, LRIF1, FGF14-IT1, RPAP2, MRPL12, GJB2, OXSM, PCSK6, MDH1, MIR596, CCKBR, KANSL1L,
CCDC181, CFAP119, RSPH4A, MIR3936HG, CA8, TTC38, TEX261, GALNS, BPNT1, REM2, U2AF1L4, CAPS2, RAD51AP1, RAB4B, OAS3, ING2, ADAT3, NECAP1, IRF1, ASB16-AS1, SUGT1, MASTL, PCDHA8, LYSET, SAP30BP
